# FKBPL

Organism: Homo sapiens
Source: miEAA, miRTarBase mature

microRNAs (2):
- hsa-miR-183-5p
- hsa-miR-92a-3p
